Set: HLF
Species: Homo sapiens
Database: Harmonizome dataset JASPAR Predicted Human Transcription Factor Targets 2025
Description: hepatic leukemia factor. This gene encodes a member of the proline and acidic-rich (PAR) protein family, a subset of the bZIP transcription factors. The encoded protein forms homodimers or heterodimers with other PAR family members and binds sequence-specific promoter elements to activate transcription. Chromosomal translocations fusing portions of this gene with the E2A gene cause a subset of childhood B-lineage acute lymphoid leukemias. Alternatively spliced transcript variants have been described, but their biological validity has not been determined. [provided by RefSeq, Jul 2008] (NCBI Entrez Gene Database, 3131)
Link: https://ncbi.nlm.nih.gov/gene/3131
Set type: transcription factor
Association: target gene-transcription factor associations predicted using known transcription factor binding site motifs
Measurement: association by computational motif search

Genes (1595):
H4C15 ZDHHC11 SLC39A13-AS1 AKAP17A OR4F17 TFEC H3C7 AKR1C1 H2BC4 TMPRSS4 DLC1 OR4M2B OR56B2 OR2T1 OR5T2 NECAP1 ZNF664 OR10AG1 PCTP CFH PCDHB5 PTGFR OR5AC2 DGUOK CDH19
ABCA10 GTPBP8 PNLIPRP3 THSD1 OR6F1 TNFRSF8 PTRH2 KRTAP19-7 ASDURF EVI2B OR14J1 GLRX5 DSG3 UGT2B15 WNT16 ITGB5 TRAFD1 CLCA4 ADH7 XIRP2 VN1R5 MANEA EYS ATP7A PGK1
GHR FBN2 BTN3A3 GALNT1 NDUFB4 POSTN CCDC54 JAK2 MMRN1 SPMIP2 SPRY1 RBM14-RBM4 ISY1-RAB43 ZC3HAV1 WDR26 TMPRSS11D OR6C2 PIK3C2G OR2T12 TLR4 SLC4A4 GPR22 ZFAND6 SLMAP PRR20E
API5 LILRB1 F13B ZBED1 DHRSX OR2T8 FABP9 RAP1B PRR23D2 OR14A2 PMFBP1 ITGA10 NDUFS4 JPT1 LDLR CTNNB1 ERCC6L OR2T11 P2RY13 RSL24D1 H2AC11 APOL3 RAB9B PECAM1 INPP1
CPM LRRC66 SLC2A14 EPHA3 GON4L OR8H3 SSU72L6 PCDHB12 GPR15 ZFP14 ZSWIM2 IL18 ABCA9 OR5L2 PTP4A1 LIPI MACC1 CD53 CFHR3 SLC25A26 S100G IGLL5 DYNAP NRK ZKSCAN3
OLR1 OR4K13 NUP35 SOCS2 RIOK2 NPL AGXT CNKSR2 OTX2 TMSB4X DSPP SYT12 SLC25A15 KRT28 CD200R1 FMO4 TLR8 HSF2 GOLGA8B ZNF486 DDX3X OR10G4 MRPL15 MUC15 OR1C1
OR12D2 LCE2D TUSC3 EXD2 GJA9 ANGPTL1 SCAND1 BAZ2B GEN1 FMNL2 IMPG1 MYCT1 CFAP74 UGT2B7 PXYLP1 APELA DGKB UBN2 COL3A1 FPGT-TNNI3K IFNA16 ACSS3 CD40LG ANGPTL5 CLRN3
CARD16 CYLC2 OR2M3 CMKLR2 IL22RA2 OR10G8 GYG1 PCDHGB7 HSD17B13 PCDHA1 POLA1 ELMOD2 MRNIP DNASE1L3 HTR3E DNAJB6 ABCA8 AMY2B ESR2 KIR2DL3 STOML3 MRLN DYNLT5 OR5AN1 MAGED2
BDH2 GUCY2D TGFBR1 OR7E24 ZNF268 MNDA ASPHD2 SLC39A8 SLC15A5 CD163L1 CHRM5 ZNF445 TECTB PRKG1 ZBTB10 ZDHHC23 CNTNAP4 ZNF750 ARHGAP15 SGCG SEMG2 TMEM106A CAVIN4 MMP25 SEPTIN14
OMD VSNL1 PCDHA10 OR2A25 GRIK5 RIMBP2 CCDC47 OR10Z1 AGR3 OR51A7 IL5 ADAM28 PRRC2A OR4K15 UAP1 PDE4B SLCO1B3 MTURN SLC5A4 OR51E2 OR51C1 STATH AKNA MAP2K4 SPACA3
REPIN1 GLRB MYOT LAMP5 RTF1 LRRC70 ENAM PLEKHA3 USP18 TRIM51G SERPINI2 ZNF549 LHX8 OR5K3 MOSMO RPS20 SUMF2 CFAP36 OR4Q3 HYAL4 OR6C6 LOC100996750 MALRD1 PCDHGB5 OR8H2
CATSPERB KAT14 ANKRD30B OR6C70 AGAP3 PAICS SNTG1 BABAM2 EFCAB13 MYH1 CD84 MYOZ2 IL15 VAMP7 TNFSF8 RANBP3L CRNKL1 OR6C3 FGG OR51L1 ZNF225 SH2D1A OR4C6 COX15 PCDHB10
EXOSC8 DRP2 PRR32 KRTAP20-3 DACT1 BTN1A1 LRIG2 OR5B12 GFI1B SPRY3 DNAH8 FZD6 ZNF621 MAGEA8 PLAC8L1 MGME1 CDRT4 SMR3A CRYM TAS2R30 CRYBA1 HAPLN1 ZNF614 BBX DMRTB1
POLK GPR82 RPLP1 GYPE ABCA6 CHMP7 PMM2 OR2T6 KDM4A OR5J2 MAGED1 SLTM KERA RPL4 TTC39C GPD1L CYP7A1 SLC14A2 SLC14A1 VCAM1 ZNF317 TDO2 RAB44 LGALS9C TNIP3
CLEC4E NDNF ATP1A4 CAPZA2 DNTT ZNF765 KIR2DS2 WFDC10A OR2T5 LEPROT CAMK2B RNASE3 PCDHB9 IQCJ KRT222 SPINK4 OR52P1 SMIM18 G6PC2 AASDHPPT MSR1 PRPF38A ANKRD20A1 PNLIPRP1 KRTAP19-5
CHD8 ZFX VSIG2 ERCC6L2 CSTL1 PARS2 SRPX2 USP50 FNDC7 CYP3A7-CYP3A51P OR5AL1 ARF6 UBE2E3 PABPC5 SLC71A1 MMP26 RGS21 KRTAP20-4 LIMS3 TMPO OR2L13 KRTAP19-6 SYNE2 OR10AD1 ZNF589
GPR171 CSNK2A2IP GNG11 ACTN2 OR5D13 PALLD SPINK13 ZSCAN9 LY75-CD302 FBXO34 LGALS12 HIVEP2 FUT8 SMAP1 PIN4 IRAK2 RAB33B SLC2A2 TRIM58 SRFBP1 DCP2 GAA NRG1 C1QTNF7 GJE1
NUP107 VWA2 ZNF99 SNRNP200 PMEL GFRAL KIR3DL2 DMXL1 DNPEP GALNT3 MACIR SCN1A TMEM244 FUT9 DEFB112 FCRLB NELL2 OR5L1 FLYWCH1 IFNA4 EID1 STK31 HEPN1 NEDD4L MSTN
OR2T7 CXCL13 LYZL1 SLC25A46 ARMCX3 ST6GALNAC5 GLO1 OR5AS1 TRIM64 CDC73 CNTNAP2 SKA3 COL10A1 LARP4 VIPR1 TFAP2B ZNF728 ASCL5 TAFA1 BUB1B-PAK6 ATP13A5 BMX IFT43 TPH2 IFNA8
FOXG1 BCL2A1 DTX4 FBXO25 OR2F2 DEFB109B SUCNR1 STRIT1 TPD52 CLCA1 HTR3A PLS1 TNFSF10 NDST4 NEXN ADAM7 SELENOP RFPL4AL1 RFPL4A GLYATL3 EFCAB7 MIURF LMNB1 ADAM18 KPNA2
IL12RB2 IGIP BEST3 SPMIP8 PROS1 ADAMTS13 EBLN2 RAB27B POLG2 TMEM209 DEFB113 UQCRHL CDSN SLC24A4 GIMD1 FMOD OR5T3 CRHBP TP63 ARL14EPL OR2B6 MYBPC1 PDHX PCDHGB3 NT5DC1
DDI2 KLF5 PPFIA4 USP43 PDLIM5 SPATS2L PROSER2 UBD CRISP3 SCG2 DSCAM KCTD4 GDAP1 RAB26 OR52A1 MYF6 FAM3C NTS AFTPH SEMG1 HSFY2 H2AP IFNA10 SNX9 COLEC10
PDCD6IP FMO1 RGS18 TCEANC2 RAD50 UQCC4 IFNA7 IL13RA1 AFF1 MMAA PLGLB2 HOMER2 PHF11 OR2AK2 MMP3 PHF19 RLIG1 MPL FAM156B SGCB IVD ZC3H6 HAUS6 TMEM17 TMEM95
TRPS1 AARS2 WRAP53 SUPT20HL1 GULP1 OR4E2 OR10A5 CYB5R2 ZNG1B ITGAV DDX3Y SLC28A1 DAZ2 DAZ4 ADAMDEC1 RTRAF ESM1 OR4C16 AKR1E2 IFNA6 PGAP2 ACSM6 GCNT3 UGT2B10 UFL1
ZNF354B CCNI2 TRAPPC3L ZNF160 THAP10 MPZL3 CFC1 ZNF608 TMEM100 OR10G9 AADAC IGSF8 ZNF775 PAQR8 CPAMD8 ASB4 ANXA10 GARIN4 BTLA OR51B6 SPINK1 OR2A42 C5AR1 THEMIS LYRM7
ACOT1 COMMD10 ZNF689 BLID ZNF429 PFKFB1 PSMB2 OR2B8 SLCO1B1 STC1 NAT8 MRPL54 H2BC3 GRAMD2B GRXCR1 GPC6 IBSP KRTAP4-9 PGBD1 ZBTB33 PARVG ZNF260 ITPRID1 ZFP1 CRTAC1
KRTAP22-2 CEACAM21 GPN1 SCPPPQ1 PPT2 FOXR2 BIRC6 STK35 OPN3 IGSF5 EPGN SPDYA OR2AE1 GPAT4 CDCP2 SPATA7 MT1F TFB1M WASHC4 LPL SSU72L3 DEFB107B H2AZ2 CDX1 EHHADH
GABPA RPSA2 RTP5 PPP1R37 KYNU NANOG PCDHB4 OR11H1 OR11H12 SSU72L5 CDH6 CD1E DHRS2 GOLT1A TFF3 ADAM17 ACLY CYP4V2 PRR15L CMTM8 OR5D18 NECTIN4 RB1 ANKRD40 INHA
ARHGEF7 TAFA2 LONRF2 CASR FIG4 SFI1 TPBG PAGE2 PAGE2B PCDHA5 HECA RAD17 PLCL2 LEAP2 SOD3 SIGLEC16 SLC4A5 RTL9 SMIM35 PREX2 TRIM49D2 ARHGEF25 IGSF23 RBMS3 RNF212B
NHLH2 OR7A10 ANKRD37 UGT1A10 TDRD1 H2BC12L PCYOX1 ZNF473 AKR1C2 OOSP4B ANKEF1 OR8I2 OR1M1 INTS5 POTEE ARTN TTYH1 DNM3 TMCC2 BPY2C KIRREL1 KCTD18 WDR3 AHR TOP1
CDKAL1 RNASE1 HJV TEX47 HLA-DMB TMSB10 ACAD9 CCL26 ASCL3 SIRT4 PRL PROCR RGMB SLC25A21 KCNH8 PDE4DIP SCRN3 CIRSR TCEAL2 SPIC IDS ST8SIA1 CEP128 SATL1 ZNF711
CPE OR52J3 IL36RN PAGE5 PPP1R10 HDGF SLC34A2 EGLN2 TAS1R1 CRYGD SCN3A ZSCAN5C LRRC17 OR2T3 KIAA0408 TSGA13 ZNF680 GLT6D1 MEP1A ZNF613 OR56B1 LPAR2 SELE NOX3 DDC
ARSH IGHMBP2 MRPL21 BDNF DYDC2 FTO TCAIM MNAT1 OR8D1 CD2 MYH14 GANC SKAP2 RBM33-DT MRPL47 NDUFB5 PARM1 PCDHA11 SLC9A9 ACADL ACKR1 NDUFV2 ZNG1E DDX49 COPE
IL11RA OR2L5 OSBPL10 CST7 HECTD2 ZBTB8B OR51F1 ENTHD1 MYO15B CDC42SE2 TRIM22 LRRC37A2 PCDHGA9 HYPK KRTAP21-1 ZKSCAN8 CDK8 PLEKHM2 L3MBTL4 IL6 EFCAB5 LAMP1 HIPK3 H2AC19 ABCD3
ALDH1A1 OR6A2 LRRC9 SNTN LRRCC1 RERG VAPB DCC GXYLT2 ZNF676 CYP2C18 KTN1 UBXN4 SIRPB1 OR2A7 GCNT7 PCDHGA4 ADIPOQ UBASH3A GARIN6 TAAR2 FBXO22 OR4L1 TLK1 P4HTM
ATF6 SPRR2F ZNF554 YJU2B ERBIN ZCRB1 CRISP1 TREM2 OGDH PCDHA12 MAB21L1 ARMC2 CXCL9 ZNF18 MXD1 KLB MBNL1 MAB21L2 FER NDUFAF5 GTF2IRD2B SCGN PWP2 CCDC142 CAV2
WDR76 MFAP1 TRMT9B ALPK2 GLE1 PCDHGA2 P2RY14 INO80B KCNU1 SLC30A10 GLRA3 PBK RADX PLEKHG4B GRWD1 SRI NUBPL CRLS1 CEBPZOS LYZL6 MOG CXADR MOCS3 MEDAG NCOA7
TLR2 CP CD101 RBBP8 SEC24C PCDHB3 LSM6 ZNF532 UNC50 COA5 ABCA13 PTOV1 GLMN SSX4 SLC16A9 PDE6C CCDC66 PDE6H ANKFN1 OXSM IL9 MCM10 YAE1 MSGN1 KRTAP3-1
STAB2 CCDC50 MYL12B TRMT112 PRDX5 ZNF35 ZNF730 LIPC SPRR2B DCTPP1 SCHIP1 SMIM11 TSSK4 PRPSAP2 SEMA3A POLR3B CNTN5 MOB1A SPARCL1 PHC1 CNEP1R1 SPMIP7 ARID1B OR8H1 TRAT1
RCC1 FSD2 H3-7 H3C13 EDEM1 TLR3 GADD45B PTPRQ RTL1 GPSM2 GOT1L1 RPS7 GMNC IL1B NAALADL2 KIR2DS4 MAGED4 ANK2 RRH BTG4 FGF12 OR51V1 ZNF770 TBCCD1 PCDHA6
TRIM55 OR8G1 CENPS-CORT VLDLR PPM1A KHDRBS1 HAPLN2 ZNF778 LYN OR52M1 OR10A4 CRYGC CBY2 SEC23B HIPK1 NCR3LG1 INHBE HLA-DRA FANCI GPM6A RPS4X RIOK3 TRIQK LCE2C GOPC
DNMBP NUP205 MCM3 GPR85 BPIFC MOGAT3 MOV10L1 ING3 POLR3E ATP5PO KCNJ8 STMN2 FILIP1L DDX52 LDHB ZYG11A ARSF KIFAP3 EIPR1 KRTAP6-1 SLC36A2 GRID2 LRRC19 FCER1A SEMA3E
IL12RB1 ZBED2 LMO3 OR1E1 HTN3 STIM2 OR4D1 SNAI2 USP30 PPP1R36 SESN3 PRPF18 WDPCP ZNF547 ANXA1 KDM1A TEX46 DMD ATP6V0A4 HSFX2 NDUFS7 PAPOLB LCE2B CASP1 KCNN2
LSM10 CCDC125 PRRG4 MAFF HLA-DRB1 RGPD1 GNG2 MAT2B MRAP2 LRRC4C ABCG2 OXLD1 UBAP2L NLGN4X HTR3B CFHR4 P2RY10 CWC22 PCDHGA6 ARID5B SLC44A5 MED10 COL6A3 ANAPC16 RMND5B
ZBBX ITLN1 SH3YL1 KCNMB3 OR8G3 ELAPOR1 TMC3 EXOC6 SNRPN GCFC2 ARB2A CCDC179 FSHR SPDYE5 SPDYE21 PPARGC1A C8B CCDC61 SHLD2 PARP8 OR4X2 SLC26A3 ACACA TADA2A HTN1
KRTAP22-1 IL2 CDH13 SERPINB6 SGCD NDP PCDHGB4 H2AC4 LRRC72 HEPHL1 PTPRC CLEC6A RAB37 MS4A4A TMLHE RNLS BAG3 LCLAT1 PHOX2B ADGRF4 ZNF519 AKR1C3 GPR34 TAAR8 STAP1
NCAM1 HPS3 TAS2R10 MTHFD2L GLRX2 GBP6 DLGAP3 ARSK SKIC3 TMEM52B TAAR9 ZCCHC18 SDCBP CD28 KLHDC1 DDX56 PALS1 ZNF677 UPRT SCCPDH PCDHA13 NUBP2 OTUB2 PF4V1 SNAP29
UBN1 TAF6L VPS50 BRINP2 IL20RB SMIM20 TCN1 UMAD1 TIPRL NUDT9 SLFN11 PLRG1 UTS2 TAF5 NCR1 ELMO2 H1-7 OR5B3 MRPL57 ZNF484 SLC38A3 OR6C65 CEP44 NME1-NME2 DEFB118
KRTAP20-2 RGS1 ATP11B KRT32 OR8U1 HLA-DQA2 PRSS58 SERPINB10 HTR2B RAB40AL HLA-G SERTM2 TAC1 ETDB CLCA2 TAGLN3 ZNF90 LRP12 KHDC3L GLYATL1B ERGIC2 JAML TAAR1 CYLC1 OR4K17
SMAD6 BASP1 METTL17 ZNF662 AGAP4 ZMAT4 KCNK2 OR6C75 OR1I1 AIFM1 PPM1E OTOR OR2W1 FBXL2 AXDND1 OR1Q1 RCBTB1 KGD4 PAAF1 AGGF1 HAO1 ZNF831 ZNF197 FAM217A PROX2
TRIM26 PKLR FGF7 PATE2 MOGAT2 GCG NECTIN3 SAP30BP RECQL5 TENT2 OR6N1 PLGLB1 ADH1B MDFIC2 RPE65 IAPP JCAD ABCB11 KCNS3 RCBTB2 IZUMO3 RPGRIP1L CTSA H2BN1 FETUB
PLA2G5 SMAD3 IFNA21 ATMIN NOAZFP AKAP12 KRTAP9-9 AHSP USP45 OR4K1 POLR1E CD274 UQCRC2 ZNF383 ZNF585B DLGAP5 TEX50 SYT14 ZNF181 CLSTN3 HSFY1 TMED6 PRR19 TENT5D OR2K2
TAS2R41 CCHCR1 SND1 TASP1 USP47 F5 IQCF2 ZNF679 VSTM2A USP25 OR1B1 CLCN5 PRPS1L1 RHOT1 UCK2 TMCO1 VKORC1L1 TCEAL6 SMIM10 PCDHGA10 KCTD16 WASH8P CCDC138 FAM237B OR4N4
OR4N4C MC4R MEF2C IFNA17 IFNA14 DOK3 ZDHHC2 SSBP1 SHQ1 OR6C68 APOBEC3A_B GARS1 GABRR2 KRTAP20-1 BMPER SCYL2 ERI3 LCOR TFB2M CHGA EPB42 PSEN2 KCTD6 GADL1 FAM216B
RPE TRIM48 CD200R1L MMP7 TSHB GALNTL6 DEFB130A DEFB130B CCL23 TNFSF13B MATN2 PTPN2 TPRX1 UGT2B4 TBC1D22A KCNA5 NR5A2 EXPH5 OCIAD1 DEFB108B OR13A1 LCE3C CCDC171 SPACA1 CT83
PACRG MYL1 SLC22A24 SLC22A9 GDI2 HBD DEFB105A ADIG SMTN BLNK MYO1B KLHDC10 KCNJ13 GNAO1 TOX4 RASSF4 TMPRSS15 KRTAP3-3 PCDHB6 SOSTDC1 PGLYRP4 ARL13B OR5H6 DEUP1 MFSD11
LMO7 DEFA4 CCDC18 ASIC5 MEIOB RNF138 NPS SLC13A4 L3MBTL3 SLC6A20 HIGD1C RNASE2 CD300LG ARMH2 LRRC18 BMP15 OR2T27 COG6 NT5E CIITA COBLL1 MRPL17 TAF13 ALDH3A2 KCNF1
CAPSL OR4F6 CA13 RBIS PCDHA4 TMPRSS11E FAM153A MIPOL1 CCR2 HAL CACYBP TSNAX-DT RAB39B NCAPG CSAG2 APOBEC1 TCEANC PLET1 SPG11 PABPC3 CCR6 HMGCLL1 HOXA6 MAST2 CLTC
GPR17 ADAMTS6 TASL TCHH EMB OR6Y1 NPM1 CUL5 PI3 DCAF16 BNIPL ZNF575 PKN1 HPSE2 TDRD6 KIR3DL3 SCYGR8 DNASE2B H2AB1 H2AB2 GDA TMT1A FGFRL1 SLC19A3 TXLNG
UBE2D1 ARRDC3 SPATA6L CTAGE8 SELENOI IRAK3 COL5A2 ASPN EFNA4 EFNA4-EFNA3 KCNJ2 TDRD15 PMP2 EIF5AL1 ZNF280A ECT2L SIMC1 LCE1E SAMD3 TMEM200A ZNF114 PCDHGA7 OR14C36 SEL1L2 TAF3
HOMEZ SMIM19 TMEM178A IL18RAP EPS8 C8A PYROXD1 DUSP19 FSBP TBC1D3I ARHGEF33 SHCBP1 FAM229B CD302 CCL13 VDAC2 PLA2G2D IFNB1 KCTD3 OR4M1 BRCA2 IL26 LMTK3 COL21A1 TPX2
MGST1 HDAC8 MYO1A PRAMEF26 AKAP5 SPRR2A MON1B HTRA4 OR2T10 OSBPL6 GKAP1 AZIN2 CTLA4 COPB1 CNOT2 WBP2NL DSG4 CHAF1B TRPA1 HBS1L SCG5 SLFNL1 ABCC1 LPA ZNF485
SLF1 ZFP2 NUP98 SMIM30 DHRS9 H2AC21 OR5T1 WDR49 CD83 ZNF620 ZNF619 GDF3 BPHL CYP2C19 LSM5 TMEM108 IHO1 RBMXL2 MRPS15 BTRC LRRK2 GDAP1L1 DCAF6 NIPSNAP3A SET
KLHL15 OR4A47 SLCO1B3-SLCO1B7 OR6C74 CLK4 DMBT1 RARS2 ORC3 ERMARD DYNLT2 PDE7B NPIPB8 ZNF654 CTR9 LIFR OSTN PSMC5 ZC3H8 ANKAR NBPF12
